Synaptic term: synaptic vesicle uncoating
Species: Homo sapiens
Database: SynGO
GO term: GO:0016191

Annotated genes (3):
- SYNJ1 (synaptojanin 1): PMID 10535736 (intacttissue, em, patchclamp, knockout)
- DNAJC6 (DnaJ heat shock protein family (Hsp40) member C6): PMID 20160091 (intacttissue, em, generic, none, knockout)
- HSPA8 (heat shock protein family A (Hsp70) member 8): PMID 11683998 (intacttissue, cellfree, em, generic, enzymeassay, antagonist)
